# 4-alpha-hydroxytetrahydrobiopterin dehydratase activity

Organism: Xenopus laevis
Source: Gene Ontology annotations
Aspect: molecular function
Evidence codes: IEA electronic annotation

Catalysis of the reaction: (6R)-6-(L-erythro-1,2-dihydroxypropyl)-5,6,7,8-tetrahydro-4a-hydroxypterin = (6R)-6-(L-erythro-1,2-dihydroxypropyl)-7,8-dihydro-6H-pterin + H2O.

Genes annotated directly (3):
- pcbd1.L (pterin-4 alpha-carbinolamine dehydratase 1 L homeolog): enables, IEA
- pcbd1.S (pterin-4 alpha-carbinolamine dehydratase 1 S homeolog): enables, IEA
- pcbd2.L (pterin-4 alpha-carbinolamine dehydratase/dimerization cofactor of hepatocyte nuclear factor 1 alpha (TCF1) 2 L homeolog): enables, IEA

Identifier: GO:0008124
Synonyms: 4a-hydroxytetrahydrobiopterin dehydratase activity; pterin-4-alpha-carbinolamine dehydratase activity; pterin-4a-carbinolamine dehydratase activity
Parent terms: is a hydro-lyase activity
